EPHA5 (EPH receptor A5)
Homo sapiens, KEA3, Cheng.PPI library

Content: binding partners compiled by Cheng and colleagues

Interacting proteins (5):
EFNA1, EFNA2, EFNA3, EFNA4, EFNA5
